Compound: NI-57
Species: Homo sapiens
Database: Probes & Drugs

Targets (7):
- BRD1 (bromodomain containing 1): binding agent, antagonist; biochemical pActivity 6.97
- BRD4 (bromodomain containing 4): biochemical pActivity 5.42
- BRD7 (bromodomain containing 7): biochemical pActivity 6.85
- BRD9 (bromodomain containing 9): biochemical pActivity 6.0
- BRPF1 (bromodomain and PHD finger containing 1): binding agent, antagonist; biochemical pActivity 7.51
- BRPF3 (bromodomain and PHD finger containing 3): binding agent, antagonist; biochemical pActivity 6.39
- TRIM24 (tripartite motif containing 24): biochemical pActivity 5.8
